GO term: thymidine biosynthetic process
Species: Bos taurus
Database: Gene Ontology annotations
Description: The chemical reactions and pathways resulting in the formation of thymidine, deoxyribosylthymine thymine 2-deoxyriboside, a deoxynucleoside very widely distributed but occurring almost entirely as phosphoric esters in deoxynucleotides and deoxyribonucleic acid, DNA.
Identifier: GO:0046105
Synonyms: deoxyribosylthymine biosynthesis; deoxyribosylthymine biosynthetic process; thymidine anabolism; thymidine biosynthesis; thymidine formation; thymidine synthesis
Parent terms: is a thymidine metabolic process; is a pyrimidine deoxyribonucleoside biosynthetic process
Aspect: biological process
Evidence codes: IEA electronic annotation

Genes annotated directly (1):
- DTYMK (deoxythymidylate kinase): involved in, IEA
